EIF4ENIF1 (Homo sapiens): relations recorded in curated interaction databases

EIF4ENIF1 interacts with ACTA1 (IntAct) [PMID 26184334]; ACTB (BioGRID) [PMID 34133714]; AGBL4 (BioGRID) [PMID 36674791]; AGO1 (BioGRID) [PMID 29395067]; AGO2 (BioGRID) [PMID 29395067]; AGO3 (BioGRID) [PMID 29395067]; AHCY (IntAct) [PMID 28877994]; ALG13 (BioGRID) [PMID 29395067, 34133714]; ANGEL1 (BioGRID) [PMID 24981860]; ANKHD1 (BioGRID) [PMID 29395067, 34133714]; ANKRD17 (BioGRID) [PMID 29395067]; ANXA2 (BioGRID) [PMID 34133714]; ARHGAP18 (BioGRID) [PMID 35271311]; ARID3A (IntAct/BioGRID) [PMID 27173435]; ASB3 (IntAct/BioGRID) [PMID 28514442, 33961781]; ATF2 (BIND) [PMID 15546613]; ATP5F1B (BioGRID) [PMID 34133714]; ATXN1 (IntAct/BioGRID) [PMID 16713569, 32814053]; ATXN2 (IntAct/BioGRID) [PMID 26184334, 29395067]; ATXN2L (IntAct) [PMID 26184334]; AURKB (BioGRID) [PMID 23443559]; B9D2 (IntAct/BioGRID) [PMID 26638075]; BAG2 (BioGRID) [PMID 33961781]; BAG4 (BioGRID) [PMID 34133714]; BCAS2 (BioGRID) [PMID 34133714].
EIF4ENIF1 interacts with BCL6 (IntAct/BioGRID) [PMID 16147992]; BICC1 (BioGRID) [PMID 29395067]; BICD1 (BioGRID) [PMID 28718761]; BICD2 (BioGRID) [PMID 28718761]; BYSL (BioGRID) [PMID 34133714]; C15orf39 (IntAct/BioGRID) [PMID 27173435]; C1QBP (IntAct) [PMID 26184334]; C8orf82 (BioGRID) [PMID 32877691]; CAPRIN1 (BioGRID) [PMID 29395067]; CAPZB (BioGRID) [PMID 35271311]; CDC16 (IntAct/BioGRID) [PMID 28514442, 33961781]; CDK6 (IntAct/BioGRID) [PMID 22094256]; CELF1 (BioGRID) [PMID 29395067]; CELF2 (BioGRID) [PMID 29395067]; CEP128 (IntAct/BioGRID) [PMID 26638075]; CEP192 (BioGRID) [PMID 29395067]; CEP250 (BioGRID) [PMID 23443559]; CEP85 (BioGRID) [PMID 29395067]; CERK (IntAct/BioGRID) [PMID 26496610]; CFAP184 (BioGRID) [PMID 33961781]; CFAP206 (IntAct/BioGRID) [PMID 32296183]; CLASP1 (BioGRID) [PMID 34133714]; CLK3 (BioGRID) [PMID 34133714]; CNOT1 (BioGRID) [PMID 29395067]; CNOT10 (BioGRID) [PMID 29395067].
EIF4ENIF1 interacts with CNOT2 (BioGRID) [PMID 29395067]; CNOT3 (BioGRID) [PMID 29395067]; CNOT4 (BioGRID) [PMID 29395067]; CNOT6L (BioGRID) [PMID 29395067]; CNOT7 (BioGRID) [PMID 29395067]; CNOT9 (BioGRID) [PMID 29395067]; CPEB1 (IntAct/BioGRID) [PMID 35140242]; CPEB4 (BioGRID) [PMID 29395067]; CPSF7 (BioGRID) [PMID 34133714]; CRB1 (IntAct) [PMID 26184334]; CREBBP (IntAct/BioGRID) [PMID 27173435]; CSDE1 (BioGRID) [PMID 29395067]; CSE1L (IntAct) [PMID 10856257]; CTBP1 (IntAct/BioGRID) [PMID 27173435]; CTIF (BioGRID) [PMID 29395067]; CTNNA1 (BioGRID) [PMID 34133714]; CTTN (IntAct) [PMID 28877994]; CUL1 (BioGRID) [PMID 34133714]; DAPK1 (BioGRID) [PMID 34133714]; DAZL (BioGRID) [PMID 29395067]; DCAF4 (BioGRID) [PMID 37689310]; DCP1A (BioGRID) [PMID 29395067]; DCP1B (IntAct) [PMID 26184334]; DDX1 (BioGRID) [PMID 34133714]; DDX11 (BioGRID) [PMID 34133714].
EIF4ENIF1 interacts with DDX28 (BioGRID) [PMID 34133714]; DDX3X (BioGRID) [PMID 29395067]; DDX5 (IntAct) [PMID 26184334]; DDX6 (IntAct/BioGRID) [PMID 25416956, 26184334, 29395067, 29510985, 32296183, 35271311]; DEF6 (IntAct/BioGRID) [PMID 25416956]; DENND4A (BIND) [PMID 14980218]; DHX37 (BioGRID) [PMID 34133714]; DHX57 (BioGRID) [PMID 34133714]; DHX9 (IntAct) [PMID 26184334]; DST (BioGRID) [PMID 34133714]; DTX2 (IntAct/BioGRID) [PMID 21516116, 25416956]; DUSP16 (BioGRID) [PMID 33961781]; DYNLRB1 (BioGRID) [PMID 28718761]; E2F1 (BIND) [PMID 11799066, 11799067]; E2F4 (BIND) [PMID 11799066, 11799067, 15525513, 15782160]; EDC3 (IntAct/BioGRID) [PMID 26184334, 29395067]; EDC4 (IntAct) [PMID 26184334]; EEF1G (BioGRID) [PMID 34133714]; EFHC1 (IntAct/BioGRID) [PMID 25416956, 25910212]; EGLN3 (BioGRID) [PMID 26972000]; EHMT2 (BioGRID) [PMID 34133714]; EIF3A (BioGRID) [PMID 24981860]; EIF3B (BioGRID) [PMID 24981860]; EIF3C (BioGRID) [PMID 24981860]; EIF3D (BioGRID) [PMID 24981860].
EIF4ENIF1 interacts with EIF3E (BioGRID) [PMID 24981860]; EIF3F (BioGRID) [PMID 24981860]; EIF3G (BioGRID) [PMID 24981860]; EIF3H (BioGRID) [PMID 24981860]; EIF3I (BioGRID) [PMID 24981860]; EIF3K (BioGRID) [PMID 24981860]; EIF3L (BioGRID) [PMID 24981860]; EIF3M (BioGRID) [PMID 24981860]; EIF4A1 (BioGRID) [PMID 29395067]; EIF4A2 (BioGRID) [PMID 24981860]; EIF4E (IntAct/BioGRID) [PMID 10856257, 16467844, 19060904, 24722188, 24981860, 25416956 and 7 more]; EIF4E2 (IntAct/BioGRID) [PMID 16189514, 19060904, 22751931, 28514442, 28698298, 32296183 and 1 more]; EIF4EBP1 (BioGRID) [PMID 24981860]; EIF4EBP2 (BioGRID) [PMID 24981860]; EIF4G1 (BioGRID) [PMID 24981860]; EIF4G3 (BioGRID) [PMID 24981860]; EIF5A (BioGRID) [PMID 34133714]; ELAVL3 (BioGRID) [PMID 34133714]; ENTR1 (BioGRID) [PMID 29395067]; ERF (IntAct/BioGRID) [PMID 27173435]; ESR1 (BIND/IntAct/BioGRID) [PMID 16009131, 31527615]; EWSR1 (BioGRID) [PMID 24999758]; EXD2 (BioGRID) [PMID 32877691]; EXOSC7 (BioGRID) [PMID 34133714]; FAM120A (BioGRID) [PMID 29395067].
EIF4ENIF1 interacts with FAM120C (BioGRID) [PMID 29395067]; FANCG (IntAct) [PMID 31515488]; FANCL (IntAct/BioGRID) [PMID 25416956]; FBF1 (IntAct/BioGRID) [PMID 26638075]; FBL (BioGRID) [PMID 34079125]; FBXW11 (BioGRID) [PMID 25515538]; FDPS (IntAct/BioGRID) [PMID 19060904]; FIS1 (BioGRID) [PMID 32877691]; FMR1 (IntAct/BioGRID) [PMID 29395067, 31413325]; FOXA1 (BIND) [PMID 16009131]; FTSJ3 (BioGRID) [PMID 34133714]; FUBP3 (BioGRID) [PMID 29395067]; FXR1 (BioGRID) [PMID 29395067]; FXR2 (IntAct/BioGRID) [PMID 26184334, 29395067]; G3BP1 (IntAct/BioGRID) [PMID 26184334, 29395067]; G3BP2 (IntAct) [PMID 26184334]; GARRE1 (BioGRID) [PMID 29395067]; GIGYF1 (BioGRID) [PMID 29395067]; GLI3 (IntAct/BioGRID) [PMID 35140242]; GOLGA4 (BioGRID) [PMID 34133714]; GSK3A (BioGRID) [PMID 36779422]; GSK3B (BioGRID) [PMID 36779422]; GUSBP5 (BioGRID) [PMID 33961781]; H3-4 (BIND) [PMID 15680324]; HDAC1 (BioGRID) [PMID 34709266].
EIF4ENIF1 interacts with HDGF (BioGRID) [PMID 34133714]; HEATR6 (BIND) [PMID 16009131]; HELZ (IntAct/BioGRID) [PMID 27173435, 29395067]; HIF1AN (IntAct/BioGRID) [PMID 26972000, 28514442]; HNF4A (BIND) [PMID 14988562]; HNRNPF (IntAct/BioGRID) [PMID 25416956]; HNRNPH2 (IntAct) [PMID 26184334]; HNRNPLL (BioGRID) [PMID 34133714]; HOOK1 (BioGRID) [PMID 28718761]; HOOK3 (BioGRID) [PMID 34133714]; HSF1 (BioGRID) [PMID 36339263]; HSPA1A (BioGRID) [PMID 34133714]; HSPA1B (BioGRID) [PMID 34133714]; HSPA7 (BioGRID) [PMID 34133714]; IGF2BP1 (BioGRID) [PMID 29395067]; IGF2BP2 (BioGRID) [PMID 29395067]; JUN (BIND) [PMID 15546613]; KDM1A (BioGRID) [PMID 34709266]; KIAA1671 (IntAct/BioGRID) [PMID 27173435]; KIF20A (BioGRID) [PMID 31586073]; KLHDC3 (IntAct/BioGRID) [PMID 28514442, 33961781]; KPNA2 (BioGRID) [PMID 34133714]; KPNB1 (IntAct) [PMID 10856257]; KRT19 (IntAct/BioGRID) [PMID 25416956]; KRT31 (BioGRID) [PMID 34133714].
EIF4ENIF1 interacts with KRT8 (BioGRID) [PMID 34079125]; L3MBTL2 (IntAct/BioGRID) [PMID 32296183]; LARP4B (BioGRID) [PMID 29395067]; LATS2 (BioGRID) [PMID 24255178]; LCTL (IntAct) [PMID 26184334]; LLPH (BioGRID) [PMID 34133714]; LMNA (BioGRID) [PMID 34133714]; LSM1 (BioGRID) [PMID 29395067]; LSM12 (IntAct) [PMID 26184334]; LSM14A (IntAct/BioGRID) [PMID 26184334, 29395067, 29510985, 35271311]; LSM14B (IntAct/BioGRID) [PMID 26184334, 29395067, 35271311]; LSM2 (IntAct) [PMID 26184334]; LSM4 (BioGRID) [PMID 29395067]; LUC7L (BioGRID) [PMID 34133714]; LZTS2 (BioGRID) [PMID 29395067]; MAP1B (IntAct) [PMID 26184334]; MARF1 (IntAct/BioGRID) [PMID 27173435, 29395067]; MAX (BIND) [PMID 12808131]; MCRIP1 (IntAct) [PMID 26184334]; MCRIP2 (IntAct) [PMID 26184334]; MEX3A (BioGRID) [PMID 29395067]; MEX3B (BioGRID) [PMID 29395067]; MGAT5B (BioGRID) [PMID 25416956]; MKRN2 (BioGRID) [PMID 29395067]; MOV10 (BioGRID) [PMID 29395067].
EIF4ENIF1 interacts with MYC (IntAct/BioGRID) [PMID 17314511]; MYH4 (IntAct) [PMID 26184334]; MYO10 (BioGRID) [PMID 34133714]; NAPA (IntAct) [PMID 28877994]; NAPG (IntAct) [PMID 28877994]; NFKBIA (BioGRID) [PMID 32391793]; NIN (IntAct/BioGRID) [PMID 26638075]; NINL (IntAct/BioGRID) [PMID 26638075]; NISCH (IntAct/BioGRID) [PMID 27173435]; NLRP7 (BioGRID) [PMID 33838681]; NOP9 (BioGRID) [PMID 34133714]; NPAS1 (BioGRID) [PMID 33961781]; NUFIP2 (IntAct) [PMID 26184334]; NUP35 (BioGRID) [PMID 32344865]; NUP43 (BioGRID) [PMID 26912792]; NUP50 (IntAct/BioGRID) [PMID 27173435]; NXF3 (BioGRID) [PMID 34133714]; ODF2 (IntAct/BioGRID) [PMID 26638075]; OFD1 (IntAct/BioGRID) [PMID 26638075]; OIP5 (IntAct/BioGRID) [PMID 25416956]; OTUD4 (BioGRID) [PMID 29395067]; PABPC1 (IntAct) [PMID 26184334]; PABPC3 (IntAct) [PMID 26184334]; PABPC4 (IntAct) [PMID 26184334]; PAN2 (IntAct/BioGRID) [PMID 27173435].
EIF4ENIF1 interacts with PASK (IntAct) [PMID 21418524]; PATL1 (IntAct/BioGRID) [PMID 26184334, 29395067]; PCGF3 (IntAct/BioGRID) [PMID 27173435]; PCGF5 (IntAct/BioGRID) [PMID 27173435]; PHF21A (BioGRID) [PMID 34709266]; PHGDH (IntAct) [PMID 28877994]; PHIP (BioGRID) [PMID 31753913]; PHLPP1 (BioGRID) [PMID 33397691]; PKP2 (BioGRID) [PMID 34133714]; PLEKHA7 (IntAct) [PMID 28877994]; PNKP (BioGRID) [PMID 34133714]; POLR2A (BIND/BioGRID) [PMID 15899964, 16009131, 34133714]; POM121C (IntAct/BioGRID) [PMID 27173435]; PRKCI (IntAct/BioGRID) [PMID 26496610]; PRMT1 (BioGRID) [PMID 29395067]; PRR20A (BioGRID) [PMID 32296183]; PRR20B (BioGRID) [PMID 32296183]; PRR20C (BioGRID) [PMID 32296183]; PRR20D (IntAct/BioGRID) [PMID 32296183]; PRR20E (BioGRID) [PMID 32296183]; PRRC2A (BioGRID) [PMID 29395067]; PRRC2B (BioGRID) [PMID 29395067]; PRRC2C (BioGRID) [PMID 29395067]; PUM1 (BioGRID) [PMID 29395067]; PUM2 (BioGRID) [PMID 29395067].
EIF4ENIF1 interacts with QKI (BioGRID) [PMID 34133714]; R3HDM1 (BioGRID) [PMID 29395067]; R3HDM2 (BioGRID) [PMID 29395067]; RAE1 (BioGRID) [PMID 34133714]; RBBP6 (BioGRID) [PMID 34133714]; RBFOX2 (BioGRID) [PMID 34133714]; RBL2 (BIND) [PMID 15525513]; RBM22 (BioGRID) [PMID 34133714]; RBM47 (BioGRID) [PMID 29395067]; RBMS1 (BioGRID) [PMID 29395067]; RBMS2 (BioGRID) [PMID 29395067]; RC3H1 (BioGRID) [PMID 29395067, 30209976]; RC3H2 (BioGRID) [PMID 29395067, 30209976]; RCOR1 (BioGRID) [PMID 34709266]; RELA (BIND) [PMID 14527995]; RHOT2 (BioGRID) [PMID 32877691]; RNF113A (BioGRID) [PMID 35819319]; RNF214 (BioGRID) [PMID 29395067]; RNF43 (BioGRID) [PMID 34702444]; RPGRIP1L (IntAct/BioGRID) [PMID 26638075]; RPL13A (IntAct) [PMID 26184334]; RPL14 (IntAct) [PMID 26184334]; RPL15 (BioGRID) [PMID 34133714]; RPL19 (BioGRID) [PMID 34133714]; RPL24 (IntAct/BioGRID) [PMID 26184334, 34133714].
EIF4ENIF1 interacts with RPL26 (BioGRID) [PMID 34133714]; RPL29 (IntAct) [PMID 26184334]; RPL31 (BioGRID) [PMID 34133714]; RPL7 (IntAct) [PMID 26184334]; RPLP0 (IntAct) [PMID 26184334]; RPN1 (IntAct) [PMID 28877994]; RPRD1B (IntAct/BioGRID) [PMID 28877994, 34133714]; RPS13 (IntAct) [PMID 26184334]; RPS21 (BioGRID) [PMID 34133714]; RPS27L (BioGRID) [PMID 24981860]; RPS3 (IntAct) [PMID 26184334]; RPS4X (IntAct) [PMID 26184334]; RPS6 (BioGRID) [PMID 34133714]; RPS7 (BioGRID) [PMID 34133714]; RPS8 (IntAct) [PMID 26184334]; RPSA (IntAct) [PMID 28877994]; RRBP1 (IntAct) [PMID 28877994]; RSPRY1 (IntAct) [PMID 28877994]; SAFB (IntAct) [PMID 28877994]; SAMD4B (BioGRID) [PMID 29395067]; SAV1 (IntAct/BioGRID) [PMID 24255178]; SCLT1 (IntAct/BioGRID) [PMID 26638075]; SDC4 (IntAct) [PMID 28877994]; SEC13 (IntAct) [PMID 28877994]; SEC16A (IntAct/BioGRID) [PMID 26496610].
EIF4ENIF1 interacts with SEC23A (IntAct) [PMID 28877994]; SEC23B (IntAct) [PMID 28877994]; SEC24C (IntAct) [PMID 28877994]; SECISBP2 (BioGRID) [PMID 29395067]; SEH1L (IntAct) [PMID 28877994]; SEMA7A (IntAct) [PMID 28877994]; SEPHS1 (IntAct) [PMID 28877994]; SEPTIN2 (IntAct) [PMID 28877994]; SEPTIN7 (IntAct) [PMID 28877994]; SERBP1 (BioGRID) [PMID 34079125]; SERPINH1 (IntAct) [PMID 28877994]; SET (IntAct) [PMID 28877994]; SETD1A (IntAct) [PMID 28877994]; SF1 (IntAct) [PMID 28877994]; SF3B3 (BioGRID) [PMID 34133714]; SFPQ (IntAct) [PMID 26184334, 28877994]; SGF29 (IntAct) [PMID 28877994]; SGTA (IntAct) [PMID 28877994]; SH3GL1 (IntAct) [PMID 28877994]; SH3KBP1 (IntAct) [PMID 28877994]; SHKBP1 (IntAct) [PMID 28877994]; SIPA1L3 (IntAct) [PMID 28877994]; SLBP (IntAct) [PMID 28877994]; SMAD3 (BIND/IntAct/BioGRID) [PMID 14651998, 26496610]; SMAP2 (BioGRID) [PMID 29395067].
EIF4ENIF1 interacts with SMG5 (BioGRID) [PMID 29395067]; SMG6 (BioGRID) [PMID 29395067]; SMG7 (BioGRID) [PMID 29395067]; SMN1 (IntAct) [PMID 28877994]; SMN2 (IntAct) [PMID 28877994]; SMTN (IntAct) [PMID 28877994]; SNRNP40 (BioGRID) [PMID 34133714]; SNRNP70 (IntAct) [PMID 28877994]; SNRPC (BioGRID) [PMID 35271311]; SNRPD3 (IntAct) [PMID 26184334]; SNRPN (BioGRID) [PMID 34133714]; SNW1 (IntAct) [PMID 28877994]; SNX9 (IntAct) [PMID 28877994]; SORBS1 (IntAct) [PMID 28877994]; SORBS2 (IntAct) [PMID 28877994]; SOWAHA (IntAct/BioGRID) [PMID 27173435]; SP1 (BIND) [PMID 14980218]; SPINT1 (IntAct) [PMID 28877994]; SPRED1 (IntAct) [PMID 32814053]; SPTAN1 (IntAct) [PMID 28877994]; SPTBN1 (IntAct) [PMID 28877994]; SQSTM1 (IntAct) [PMID 28877994]; SRBD1 (BioGRID) [PMID 34133714]; SRC (IntAct) [PMID 28877994]; SRRM2 (IntAct) [PMID 26184334, 28877994].
EIF4ENIF1 interacts with SRRT (IntAct) [PMID 28877994]; SRSF8 (BioGRID) [PMID 34133714]; SSR1 (IntAct) [PMID 28877994]; SSX2IP (IntAct/BioGRID) [PMID 26638075]; STAU1 (BioGRID) [PMID 29395067, 36232890]; STOML2 (IntAct) [PMID 28877994]; STON2 (IntAct) [PMID 28877994]; SUMO1 (BioGRID) [PMID 34133714]; SUPV3L1 (BioGRID) [PMID 34133714]; SYNCRIP (BioGRID) [PMID 29395067]; SYNE3 (BioGRID) [PMID 34079125]; TAF1 (BIND/BioGRID) [PMID 12808131, 15899964, 31753913]; TCHP (IntAct/BioGRID) [PMID 32296183]; TDRD3 (BioGRID) [PMID 29395067]; TEX19 (BioGRID) [PMID 33961781]; TIA1 (BioGRID) [PMID 29395067]; TNRC6A (BioGRID) [PMID 29395067]; TNRC6B (BioGRID) [PMID 29395067]; TOMM20 (IntAct/BioGRID) [PMID 29568061]; TOMM22 (IntAct/BioGRID) [PMID 29568061]; TOP3B (BioGRID) [PMID 29395067, 35748872]; TP53 (BIND) [PMID 14980218]; TRAK2 (BioGRID) [PMID 34133714]; TRIM24 (BioGRID) [PMID 35803934]; TRIM56 (BioGRID) [PMID 29395067].
EIF4ENIF1 interacts with TTC19 (IntAct/BioGRID) [PMID 25416956]; TUBA1A (BioGRID) [PMID 34133714]; TUT4 (BioGRID) [PMID 29395067]; TXLNA (IntAct/BioGRID) [PMID 25416956]; UBAP2L (BioGRID) [PMID 29395067]; UNK (BioGRID) [PMID 29395067]; UPF1 (BioGRID) [PMID 29395067]; USP2 (IntAct/BioGRID) [PMID 32296183]; VPS33B (BioGRID) [PMID 29778605]; WBP4 (BioGRID) [PMID 34133714]; WTAP (BioGRID) [PMID 34133714]; XPO1 (BioGRID) [PMID 26673895]; XRCC6 (BioGRID) [PMID 34133714]; XRN1 (BioGRID) [PMID 29395067]; YBX1 (IntAct) [PMID 26184334]; YTHDF1 (BioGRID) [PMID 29395067]; YTHDF2 (BioGRID) [PMID 29395067]; YTHDF3 (BioGRID) [PMID 29395067]; ZC3H7A (BioGRID) [PMID 29395067, 30995489]; ZC3HAV1 (BioGRID) [PMID 29395067]; ZFP36 (BioGRID) [PMID 29395067]; ZFP36L1 (IntAct) [PMID 36931259].
EIF4ENIF1 is in a complex with CNOT1 (CORUM) [PMID 26489469]; DDX6 (CORUM) [PMID 26489469].